Organism: Homo sapiens
Source: Alliance of Genome Resources disease annotations
Evidence codes: IAGP association of genotype and phenotype

Associated genes (1):
- CLEC3B (C-type lectin domain family 3 member B): implicated, IAGP

Disease: retinal macular dystrophy 4
A retinal macular dystrophy characterized by late-onset macular degeneration, with multiple drusen-like deposits, macular geographic atrophy, and choroidal neovascularization that has material basis in heterozygous mutation in the CLEC3B gene on chromosome 3p21.
Identifier: DOID:0070441
Synonyms: MCDR4
Parent terms: is a retinal macular dystrophy
